Organism: Homo sapiens
Source: MSigDB 2026.2.Hs, GO biological process

Members (8):
- AXIN2 (axin 2)
- CAPRIN2 (caprin family member 2)
- CXXC4 (CXXC finger protein 4)
- MDFI (MyoD family inhibitor)
- SFRP1 (secreted frizzled related protein 1)
- SMAD2 (SMAD family member 2)
- SMAD6 (SMAD family member 6)
- WNT8A (Wnt family member 8A)

Set: GOBP_DORSAL_VENTRAL_AXIS_SPECIFICATION
dorsal/ventral axis specification
Exact source: GO:0009950
